Gene list: MP_ABNORMAL_ADRENOCORTICOTROPIN_LEVEL
Species: Mus musculus
Database: MSigDB 2026.2.Mm, Mammalian Phenotype Ontology
Description: anomaly in the level of the pituitary hormone that stimulates the secretion of adrenal cortical steroids and induces growth of the adrenal cortex
Exact source: MP:0003966

Members (41):
- Mrap (melanocortin 2 receptor accessory protein)
- Pou1f1 (POU domain, class 1, transcription factor 1)
- Phf6 (PHD finger protein 6)
- Ogn (osteoglycin)
- Pcsk1 (proprotein convertase subtilisin/kexin type 1)
- Pax6 (paired box 6)
- Gnrh1 (gonadotropin releasing hormone 1)
- Sstr2 (somatostatin receptor 2)
- Lif (leukemia inhibitory factor)
- Tlr2 (toll-like receptor 2)
- Insm1 (insulinoma-associated 1)
- Ptger3 (prostaglandin E receptor 3 (subtype EP3))
- Cnr1 (cannabinoid receptor 1)
- Nos2 (nitric oxide synthase 2, inducible)
- Cort (cortistatin)
- Scg5 (secretogranin V)
- Mc2r (melanocortin 2 receptor)
- Lep (leptin)
- Grid2 (glutamate receptor, ionotropic, delta 2)
- Crh (corticotropin releasing hormone)
- Agtr2 (angiotensin II receptor, type 2)
- Tbx19 (T-box 19)
- Ucn2 (urocortin 2)
- Ddx20 (DEAD box helicase 20)
- Lhx3 (LIM homeobox protein 3)
- Acd (adrenocortical dysplasia)
- Cyp11b1 (cytochrome P450, family 11, subfamily b, polypeptide 1)
- Pde8b (phosphodiesterase 8B)
- Serpina6 (serine (or cysteine) peptidase inhibitor, clade A, member 6)
- Ptger1 (prostaglandin E receptor 1 (subtype EP1))
- Drd2 (dopamine receptor D2)
- Armc5 (armadillo repeat containing 5)
- Avpr1b (arginine vasopressin receptor 1B)
- Cpe (carboxypeptidase E)
- Sox2 (SRY (sex determining region Y)-box 2)
- Cyp11a1 (cytochrome P450, family 11, subfamily a, polypeptide 1)
- Ntrk2 (neurotrophic tyrosine kinase, receptor, type 2)
- Nr3c1 (nuclear receptor subfamily 3, group C, member 1)
- Pomc (pro-opiomelanocortin-alpha)
- Anxa1 (annexin A1)
- Star (steroidogenic acute regulatory protein)
